Set: Decreased Interleukin-17 Secretion MP:0008682
Species: Mus musculus
Database: Enrichr library MGI Mammalian Phenotype Level 4 2024
Set type: genes associated with a phenotype
Resource: http://www.informatics.jax.org/

Genes (19):
- Batf (basic leucine zipper transcription factor, ATF-like)
- Cd274 (CD274 antigen)
- Clec4n (C-type lectin domain family 4, member n)
- Col10a1 (collagen, type X, alpha 1)
- Il12b (interleukin 12b)
- Il17ra (interleukin 17 receptor A)
- Il17rb (interleukin 17 receptor B)
- Il21r (interleukin 21 receptor)
- Il23a (interleukin 23, alpha subunit p19)
- Il6 (interleukin 6)
- Itgax (integrin alpha X)
- Ltbr (lymphotoxin B receptor)
- Map4k3 (mitogen-activated protein kinase kinase kinase kinase 3)
- Nfatc1 (nuclear factor of activated T cells, cytoplasmic, calcineurin dependent 1)
- Nfil3 (nuclear factor, interleukin 3, regulated)
- Nlrp10 (NLR family, pyrin domain containing 10)
- Prkcq (protein kinase C, theta)
- Rftn1 (raftlin lipid raft linker 1)
- Tnfsf13 (tumor necrosis factor (ligand) superfamily, member 13)
